Organism: Homo sapiens
Source: GenCC gene-disease validity submissions

Genes (4):
- CLASP1 (cytoplasmic linker associated protein 1): limited (autosomal dominant, Ambry Genetics)
- DEPDC5 (DEP domain containing 5, GATOR1 subcomplex subunit): definitive (autosomal dominant, ClinGen) PMID:23542697 PMID:23542701
- NPRL2 (NPR2 like, GATOR1 complex subunit): definitive (autosomal dominant, ClinGen) PMID:26505888 PMID:27173016
- NPRL3 (NPR3 like, GATOR1 complex subunit): definitive (autosomal dominant, ClinGen) PMID:26285051 PMID:26505888

Disease: focal epilepsy
Identifier: MONDO:0005384
